Set: KCNK16 IDG ionchannel ARCHS4 coexpression
Species: Homo sapiens
Database: Enrichr library ARCHS4 IDG Coexp
Set type: genes whose expression correlates most with the named gene across public RNA-seq samples
Resource: http://amp.pharm.mssm.edu/archs4

Genes (299):
A1CF, ABCA5, ABCC8, AC000095.9, ACVR1C, ADAMTSL2, ADCYAP1, AKAIN1, ALDH1A1, AMACR, AMER3, ANGEL1, ANO5, ANXA7, ARFGEF3, ARHGAP1, ARL1, ATP6AP2, ATP6V1D, BEX1, BMP5, C2CD4A, C2CD4B, CACNA1C, CADPS,
CALCOCO2, CARMIL1, CASR, CBX6, CCDC126, CD46, CD46P1, CD72, CD99, CDC42BPA, CDH22, CDS2, CEP126, CEP15, CFC1, CFC1B, CHGA, CHGB, CHST9, CIMIP2C, CIROZ, CMTM8, CNTN1, CNTN4, CPE,
CPEB4, CPNE3, CPNE8, CRYBA2, CSNK1A1, CTBS, CYP4V2, CYSTM1, DEPP1, DNAJC12, DNAJC3, DYNLT3, DZIP3, EDARADD, EDN3, EGR1, ELAPOR1, ELL2, ENPP2, ENPP5, ENTPD3, EPHX2, ERICH5, ERLN, ERO1B,
ETFDH, EXOSC6, FAM167A, FAM174B, FAM3B, FAM76A, FAP, FAR2P2, FFAR1, FFAR4, FICD, FNDC3A, FNIP1, FXYD2, FXYD6-FXYD2, FYB2, G6PC2, GAD2, GC, GCG, GCH1, GCK, GCNT4, GIPR, GLIS3,
GLP1R, GLRA1, GLS, GNAS, GPR119, GPRASP3, GSTO2, HADH, HCFC2, HEPACAM2, HFM1, HMGCLL1, HOOK1, HS6ST3, HSD17B14, IAPP, ICA1, IL20RA, INS, INS-IGF2, ISL1, KCNA5, KCNC4, KCNH6, KCNJ11,
KCNK17, KCNK3, KCNMA1, KCNMB2, KLHL42, LGMNP1, LIN7C, LMBRD1, LNPK, LONP2, LOXL4, LRP11, MAFA, MAFB, MAN1A1, MARVELD2, MAST3, MBOAT4, MCOLN3, MIA2, MLXIPL, MNX1, MOB1B, MRLN, MTMR7,
MTUS2, MYO3A, NAA20, NALCN, NEPNP, NEURL1, NEUROD1, NKIRAS1, NKX2-2, NKX6-1, NOL4, NPTX2, NR0B1, NR0B2, OCLN, P4HTM, PA2G4P2, PAK3, PALS2, PAM, PAPSS2, PARM1, PARVB, PAX4, PAX6,
PCMTD1, PCSK1, PCSK1N, PCSK2, PDCD4, PDE3B, PDX1, PEMT, PFKFB2, PHKG1, PHTF2, PIGP, PLCE1, PLCXD3, PNPO, PRELID3B, PRPF39, PRSS44P, PRXL2C, PTEN, PTPN20, PTPRN, PTPRN2, QDPR, QPCT,
RAB26, RAB33B, RAB3B, RAP1GAP2, RASD1, RASGRF1, RCAN3, RFX2, RFX6, RGPD5, RGPD6, RGS4, RGS7, RGS9, RIMBP2, RIN2, RNASEK, RNF128, RP11-111F5.5, RP11-16E23.4, RP11-262H14.11, RP11-385J1.3, RP11-460G11.2, RP11-74D7.1, RP11-96J15.2,
RPH3AL, RRAGD, SAR1B, SCG2, SCG3, SCG5, SCGB2A1, SCGN, SEC11C, SEC22B, SERTAD4BP, SH3GL2, SH3YL1, SHISAL2B, SIM1, SLC16A12, SLC25A34, SLC2A13, SLC35F4, SLC35G2, SLC38A4, SLC41A2, SLC7A2, SLC7A8, SPCS1,
SSR1, SSR4, SST, SSTR2, SSTR3, ST18, STX1A, SURF4, SUSD4, SYNGR4, SYNJ2BP, SYT13, SYT7, TENT5A, THAP5, THNSL2, TLK1, TM4SF4, TMED4, TMED6, TMEM17, TMEM176B, TMEM196, TMEM236, TMEM37,
TMEM59, TMEM61, TMOD1, TMX4, TOM1L1, TPD52, TSPAN7, TSPYL1, TTC39A, TTC8, TTR, TUSC3, TVP23B, UBE4A, UCN3, USH1C, USP2, VWA5B2, VWA7, WFS1, WNT4, WSB2, WSCD2, ZDHHC2
